Oncogene Induced Cellular Senescence
Homo sapiens, Enrichr library Elsevier Pathway Collection

Set type: genes taking part in a curated pathway
Resource: http://www.transgene.ru/disease-pathways/

Genes (46):
MTOR, HBP1, DHCR24, HRAS, SUV39H1, SP1, LMNB1, CDKN1B, CDK6, ATF2, MAPK1, RAF1, MAPK14, AKT1S1, SPRY2, KRAS, BRAF, TSC2, CDK2, MLST8, MAPKAPK5, RHEB, MAP2K1, FOS, CDKN2A,
SPRED1, GLB1, CHEK2, ATR, RB1, CDKN1A, CDK1, PTEN, CDK4, ATM, CCND1, MDM2, RPTOR, AKT1, TSC1, FOXO3, NF1, JUN, TP53, GSK3B, PDPK1
